Kinase: PXK (PX domain containing serine/threonine kinase like)
Species: Homo sapiens
Database: KEA3, STRING library
Content: functional partners from STRING

Associated proteins (345):
A1BG-AS1, ABHD6, ACP7, ACTBL2, ACYP2, ADAP2, AFF3, ALKAL1, ALYREF, ANKRD55, ANXA3, APCS, APOH, ARAP1, ARAP2, ARAP3, ARCN1, ARID5B, ARMCX2, ATF6B, ATG5, ATP1B1, ATP1B3, ATP6V1E2, ATPAF1,
B3GNT2, BABAM1, BACE1, BANK1, BCAS4, BCCIP, BIRC5, BLK, BLTP3A, C19orf12, C3, C4A, C4B, CASP3, CASP8, CCDC50, CCKBR, CCL21, CCNK, CCR6, CCRL2, CD226, CD247, CD40, CD5,
CDK1, CDK5R2, CEND1, CFB, CFLAR, CHMP5, CKS1B, CLASP1, CLASP2, CLEC14A, CLEC16A, COPB2, CR2, CREB1, CREBBP, CREM, CRH, CRHR1, CRP, CTLA4, CTNNB1, CYP2D6, DAGLB, DBNL, DDX55,
DDX6, DEFA1, DEFA1B, DEFB4A, DIS3L2, DNASE1, DNASE1L3, EDNRB, EEA1, EMB, EP300, ETS1, F2RL2, FAM167A, FAS, FASLG, FBL, FCGR2A, FCGR2B, FCGR3A, FCGR3B, FCRL3, FXYD6, GIN1, GK5,
GNA12, GNA13, GNA15, GNAI1, GNAI2, GNAI3, GNAO1, GNAT1, GNAT2, GNAT3, GNAZ, GNG3, GNS, GPR146, GPRC5C, GRB10, GRIN2A, GRIN2B, GSK3B, GSTM1, H1-0, H1-2, H1-3, H1-4, H1-5,
HLA-DQA1, HLA-DQB1, HLA-DRA, HLA-DRB1, HMOX2, HNRNPA0, HORMAD2, ICA1, IFIH1, IFNA1, IFNA17, IFNA2, IFNA21, IFNG, IL12RB2, IL18, IL2, IL23R, IL2RA, IL6, IL6ST, IRAK1, IRF5, IRF7, IRF8,
ITGAM, ITGAX, ITPR3, JAZF1, KCNMA1, KIAA0319, KIAA0319L, KIF16B, KIF5A, LAMP2, LRRC18, LY9, LYN, LYST, LZTR1, MACIR, MAN1C1, MARK2, MECP2, MON2, MSH5, MSTO1, MTERF3, MYD88, NFKBIE,
NKAIN1, NKX2-5, NLRP1, NMNAT2, NOTCH4, NOXO1, NPC2, NREP, NUDT6, NYNRIN, OPRM1, OR2H2, OR4A15, PADI4, PAIP2B, PAN2, PANK2, PDCD1, PDE2A, PDHB, PHC1, PHC2, PHC3, PHLDB1, PHRF1,
PIK3C2A, PIK3C2B, PIK3C3, PIK3CG, PIK3R1, PIKFYVE, PIP4P1, PIP4P2, PKN2, PLCH1, PLCL2, PLD4, PLEKHA1, PLK1, POU2F1, PPIL2, PPM1H, PRDM1, PRKCE, PRKCQ, PRORP, PSD3, PSEN1, PSMA5, PSME3IP1,
PSORS1C1, PTGS2, PTPN1, PTPN2, PTPN22, PTPRC, PTTG1, PXT1, RAPGEF1, RASGRP3, RBFOX3, RBPJ, RER1, RGS1, RGS5, RIPOR2, RNF112, RPAP1, RPGR, RPP14, RPS6KA4, RSF1, RTEL1, RUBCN, RUFY1,
RUFY2, RUFY3, RUNDC3A, RUNDC3B, SAMD9L, SCAMP2, SCAMP3, SCHIP1, SCRN1, SCUBE1, SFI1, SH2B3, SIAE, SLAIN2, SLC15A4, SLC9D1, SMARCA2, SNRPC, SNX12, SNX18, SNX29, SNX33, SNX7, SOX5, SP3,
SP4, SPCS2, SPPL3, SPRED2, SPTLC3, STAT4, STN1, SULT2B1, SWI5, TAGAP, TAL1, TASL, TBC1D23, TESK1, TESK2, TFRC, THAP7, TLR2, TLR4, TLR5, TLR7, TLR9, TMC6, TMEM176A, TMEM80,
TNF, TNFAIP3, TNFRSF10A, TNFRSF13B, TNFRSF17, TNFRSF25, TNFRSF4, TNFRSF9, TNFSF13B, TNFSF4, TNIP1, TNPO3, TNS4, TNXB, TRAF1, TRAPPC8, TREH, TSPO2, TSSK1B, TTC34, TYK2, UBE2L3, UBR1, UBR2, USP48,
VPS26A, VPS26B, VPS28, VPS52, WDFY1, WDFY3, WDFY4, XK, XKR6, YME1L1, YPEL5, ZBTB44, ZFYVE16, ZFYVE26, ZFYVE28, ZNF208, ZNF311, ZNF358, ZNF74, ZNF746
